# hereditary folate malabsorption

Organism: Caenorhabditis elegans
Source: Alliance of Genome Resources disease annotations
Evidence codes: IEA electronic annotation

A vitamin metabolic disorder characterized by impaired intestinal folate absorption and impaired transport of folate into the central nervous system resulting in megaloblastic anemia, diarrhea, immune deficiency, infections, and neurologic deficits that has material basis in homozygous or compound heterozygous mutation in the SLC46A1 gene on chromosome 17q11.2.

Associated genes (2):
- slc-46A (Solute carrier family 46 member 3): implicated via orthology, IEA based on SLC46A1 (Hsa)
- slcr-46.2 (SoLute Carrier family Related): implicated via orthology, IEA based on SLC46A1 (Hsa)

Identifier: DOID:0111678
Synonyms: congenital defect of folate absorption; congenital folate malabsorption; folic acid transport defect; SLC46A1-RELATED CONDITION
Parent terms: is a vitamin metabolic disorder; is a autosomal recessive disease; is a folic acid deficiency anemia; is a Malabsorption Syndromes
